thymidine metabolic process
Bos taurus, Gene Ontology annotations

The chemical reactions and pathways involving thymidine, deoxyribosylthymine thymine 2-deoxyriboside, a deoxynucleoside very widely distributed but occurring almost entirely as phosphoric esters in deoxynucleotides and deoxyribonucleic acid, DNA.

Identifier: GO:0046104
Synonyms: deoxyribosylthymine metabolic process; deoxyribosylthymine metabolism; thymidine metabolism
Parent terms: is a pyrimidine deoxyribonucleoside metabolic process
Child terms with annotated genes: thymidine biosynthetic process (1)
Aspect: biological process
Evidence codes: ISS sequence or structural similarity

Genes annotated directly (1):
- TK1 (thymidine kinase 1): involved in, ISS

Further genes annotated to more specific terms (1):
- DTYMK (deoxythymidylate kinase)
